# cortical microtubule cytoskeleton

Organism: Drosophila melanogaster
Source: Gene Ontology annotations
Aspect: cellular component
Evidence codes: IDA direct assay

The portion of the microtubule cytoskeleton that lies just beneath the plasma membrane.

Genes annotated directly (1):
- ncd (non-claret disjunctional): colocalizes with, IDA PMID:25390693

Further genes annotated to more specific terms (3):
- alphaTub67C (alpha-Tubulin at 67C)
- Klp10A (Kinesin-like protein at 10A)
- tum (tumbleweed)

Identifier: GO:0030981
Parent terms: is a cortical cytoskeleton; part of microtubule cytoskeleton
Child terms with annotated genes: cortical microtubule (3)
